Gene set: pulsatile tinnitus
Species: Homo sapiens
Database: Harmonizome dataset HPO Gene-Disease Associations
Description: Pulsatile tinnitus is generally classified a kind of objective tinnitus, meaning that it is not only audible to the patient but also to the examiner on auscultation of the auditory canal and/or of surrounding structures with use of an auscultation tube or stethoscope. Usually, pulsatile tinnitus is heard as a lower pitched thumping or booming, a rougher blowing sound which is coincidental with respiration, or as a clicking, higher pitched rhythmic sensation. Pulsatile tinnitus may be associated with vascular abnormalities such as arterioevenous shunts or glomus tumors or the jugular vein, arterial bruits related to a high-riding carotid artery (close to the auditory areas) or carotid stenosis, or venous abnormalities such as a dehiscent jugular bulb or to hypertension. Finally, in some patients, mechanical abnormalities such a spatulous eustachian tubes, palatomyoclonus (small spasms of muscles in the soft palate area), or idiopathic stapedial muscle spasm may represent the underlying cause of pulsatile tinnitus. (Human Phenotype Ontology, HP_0008629)
Link: http://compbio.charite.de/hpoweb/showterm?id=HP:0008629
Set type: phenotype
Association: gene-phenotype associations by mapping disease genes to disease phenotypes
Measurement: association by data aggregation

Genes (4):
- SDHAF2 (succinate dehydrogenase complex assembly factor 2)
- SDHB (succinate dehydrogenase complex iron sulfur subunit B)
- SDHC (succinate dehydrogenase complex subunit C)
- SDHD (succinate dehydrogenase complex subunit D)
